Organism: Candida tropicalis MYA-3404
Source: Gene Ontology annotations
Aspect: cellular component
Evidence codes: IEA electronic annotation

Genes annotated directly (1):
- RPO26: part of, IEA

Further genes annotated to more specific terms (11):
- CTRG_00709 (uncharacterized protein)
- TAF4 (Taf4p)
- CTRG_01089 (transcription factor IIF subunit)
- RPC53
- CTRG_03347 (transcription factor TFIIE subunit)
- CTRG_00276 (transcription initiation factor IIA large subunit)
- TOA2 (transcription initiation factor IIA subunit gamma)
- CTRG_05681 (uncharacterized protein)
- CTRG_04588 (TFIIH complex kinase subunit)
- CTRG_01397 (TATA-binding protein-associated factor TAF7)
- RPB7

GO term: RNA polymerase complex
Any complex that possesses RNA polymerase activity; generally comprises a catalytic subunit and one or more additional subunits.
Identifier: GO:0030880
Synonyms: multisubunit RNA polymerase
Parent terms: is a transferase complex, transferring phosphorus-containing groups; is a intracellular protein-containing complex
Child terms with annotated genes: DNA-directed RNA polymerase complex (11)
